Term: macrophage
Species: Homo sapiens
Database: TISSUES (Jensen lab), knowledge channel; confidence from 1 to 5
Description: Relatively long-lived phagocytic cell of mammalian tissues, derived from blood monocyte. Macrophages from different sites have distinctly different properties. Main types are peritoneal and alveolar macrophages, tissue macrophages (histiocytes), Kupffer cells of the liver, and osteoclasts. In response to foreign materials may become stimulated or activated. Macrophages play an important role in killing of some bacteria, protozoa, and tumour cells, release substances that stimulate other cells of the immune system, and are involved in antigen presentation. May further differentiate within chronic inflammatory lesions to epithelioid cells or may fuse to form foreign body giant cells or Langhans giant cells.
Identifier: BTO:0000801
Parent terms: part of immune system
Child terms with annotated genes: microglia (1); alveolar macrophage (2); osteoclast (1)
Aspect: BrendaTissueOBO

Genes annotated directly: confidence 4, UniProtKB-RC (33):
ABCA7, ABCA9, CMPK1, ABCA10, FUOM, TMEM176B, CLEC4D, SOAT1, CTSS, ABCA6, TLR5, RPL26, H3BPX4_HUMAN, CD14, SLAMF7, SIGLEC5, CCR5, GPD1, CCL22, HBEGF, M1AP, MAP4K3, MAP4K4, TYROBP, CES1,
JOSD2, SLC66A1, COXFA4L3, CCRL2, TM4SF19, EMILIN2, VMO1, CHIT1
